Organism: Xenopus laevis
Source: Alliance of Genome Resources disease annotations
Evidence codes: IEA electronic annotation

Associated genes (2):
- alb.L (albumin L homeolog): marker via orthology, IEA based on ALB (Hsa)
- alb.S (albumin S homeolog): marker via orthology, IEA based on ALB (Hsa)

Disease: esophageal varix
Dilated blood vessels in the ESOPHAGUS or GASTRIC FUNDUS that shunt blood from the portal circulation (PORTAL SYSTEM) to the systemic venous circulation. Often they are observed in individuals with portal hypertension (HYPERTENSION, PORTAL).
Identifier: DOID:112
Synonyms: bleeding esophageal varices; bleeding oesophageal varices; esophageal and gastric varices; esophageal varices; esophageal varices in disease classified elsewhere, with bleeding; esophageal varices with bleeding
Parent terms: is a portal hypertension; is a esophageal disease; is a vein disease
